Relations of Homo sapiens MMP7 in MSigDB transcription factor motif sets, through Pathway Commons

MMP7 has its expression controlled by BACH2; CDX2; ETV4; JUN; NR3C1.